# fructose 6-phosphate metabolic process

Organism: Xenopus tropicalis
Source: Gene Ontology annotations
Aspect: biological process
Evidence codes: IBA biological aspect of ancestor; IEA electronic annotation

The chemical reactions and pathways involving fructose 6-phosphate, also known as F6P. The D-enantiomer is an important intermediate in glycolysis, gluconeogenesis, and fructose metabolism.

Genes annotated directly (4):
- gfpt2 (glutamine-fructose-6-phosphate transaminase 2): involved in, IBA
- gfpt1 (glutamine--fructose-6-phosphate transaminase 1): involved in, IBA
- pfkm (phosphofructokinase, muscle): acts upstream of or within, IEA | involved in, IBA
- pfkp (phosphofructokinase, platelet): acts upstream of or within, IEA | involved in, IBA

Identifier: GO:0006002
Synonyms: fructose 6-phosphate metabolism
Parent terms: is a organophosphate metabolic process; is a carbohydrate derivative metabolic process
